Organism: Homo sapiens
Source: Rat Genome Database disease ontology annotations
Evidence codes: IAGP association of genotype and phenotype; ISS sequence or structural similarity

Genes annotated directly (1):
- ARSK (arylsulfatase family member K): IAGP from ClinVar; IAGP from OMIM; IAGP from ClinVar PMID:34916232; 1 more

Disease: mucopolysaccharidosis X
A mucopolysaccharidos characterized by childhood-onset disorder associated with disproportionate short-trunk short stature and skeletal, cardiac, and ophthalmologic abnormalities that has material basis in homozygous or compound heterozygous mutation in the ARSK gene, which encodes arylsulfatase K, on chromosome 5q15.
Identifier: DOID:0061128
Synonyms: ARSK deficiency; ARSK-RELATED CONDITION; arylsulfatase K deficiency; MPS10; MSP type X; mucopolysaccharidosis due to ARSK deficiency
Parent terms: is a mucopolysaccharidosis
